microRNA set: response to sterol depletion (GO:0006991)
Species: Homo sapiens
Database: miEAA, GO Annotations indirect mature

microRNAs (23):
hsa-let-7b-5p, hsa-miR-101-5p, hsa-miR-103a-3p, hsa-miR-15a-5p, hsa-miR-15b-5p, hsa-miR-16-5p, hsa-miR-188-3p, hsa-miR-190a-3p, hsa-miR-195-5p, hsa-miR-205-5p, hsa-miR-3121-3p, hsa-miR-4277, hsa-miR-4643, hsa-miR-466, hsa-miR-4700-3p, hsa-miR-4733-5p, hsa-miR-4789-3p, hsa-miR-4789-5p, hsa-miR-5584-5p, hsa-miR-584-3p, hsa-miR-6783-5p, hsa-miR-6824-5p, hsa-miR-92a-3p
